Organism: Rattus norvegicus
Source: Alliance of Genome Resources disease annotations
Evidence codes: IEA electronic annotation

Associated genes (1):
- Marchf6 (membrane associated ring-CH-type finger 6): implicated via orthology, IEA based on MARCHF6 (Hsa)

Disease: familial adult myoclonic epilepsy 3
A familial adult myoclonic epilepsy characterized by onset between 10 and 40 years of age of cortical tremor, mainly affecting the hands and voice that has material basis in a heterozygous 5-bp repeat expansion in the MARCHF6 gene on chromosome 5p15.2.
Identifier: DOID:0111695
Synonyms: FAME3; familial cortical myoclonic tremor and epilepsy 3; familial cortical myoclonic tremor with epilepsy 3; FCMTE3
Parent terms: is a autosomal dominant disease; is a familial adult myoclonic epilepsy
